# Neutrophils, Blood

Organism: Mus musculus
Source: singleCellBase
Tissue: Blood

Markers, PMID 31689243 (3):
- Mmp9 (matrix metallopeptidase 9)
- Ltf (lactotransferrin)
- Ly6g (lymphocyte antigen 6 family member G)

Markers, PMID 29588278 (3):
- Cebpe (CCAAT/enhancer binding protein epsilon)
- Elane (elastase, neutrophil expressed)
- Gfi1 (growth factor independent 1 transcription repressor)

Markers, PMID 29588278 (3):
Prtn3, Mpo, Elane

Markers, PMID 29921301 (3):
- Mmp9 (matrix metallopeptidase 9)
- Srgn (serglycin)
- Cxcr2 (C-X-C motif chemokine receptor 2)

Markers, PMID 30890159 (3):
- Cepbe
- Elane (elastase, neutrophil expressed)
- Gfi1 (growth factor independent 1 transcription repressor)

Markers, PMID 31551511 (7):
- Fpr1 (formyl peptide receptor 1)
- S100a8 (S100 calcium binding protein A8 (calgranulin A))
- Lcn2 (lipocalin 2)
- Ngp (neutrophilic granule protein)
- Mmp8 (matrix metallopeptidase 8)
- Lrg1 (leucine-rich alpha-2-glycoprotein 1)
- Ltb4r1 (leukotriene B4 receptor 1)

Markers, PMID 32286228 (2):
- Orm1 (orosomucoid 1)
- Fpr2 (formyl peptide receptor 2)

Markers, PMID 32668198 (1):
S100a8

Markers, PMID 32929473 (2):
- Elane (elastase, neutrophil expressed)
- Mpo (myeloperoxidase)

Markers, PMID 32978242 (3):
- Ltf (lactotransferrin)
- Ly6c2 (lymphocyte antigen 6 family memberC2)
- Camp (cathelicidin antimicrobial peptide)

Markers, PMID 32978242 (6):
Cx3cr1, Camp, Apoe, Ly6c2, Ccl6, Lgals1

Markers, PMID 32978242 (9):
S100a8 Il1b G0s2 Acod1 Tnf Ccl3 Cxcr2 S100a9 Csf3r

Markers, PMID 33147438 (3):
Mpo Elane Ctsg

Subtypes: Neutrophil progenitors; Maturing neutrophils; Immature neutrophils; Mature neutrophils
Papers: CD47 blockade augmentation of trastuzumab antitumor efficacy dependent on antibody-dependent cellular phagocytosis | A single cell hematopoietic landscape resolves eight lineage trajectories and defects in Kit mutant Mouse | dropEst:pipeline for accurate estimation of molecular counts in droplet-based single-cell RNA-seq experiments | GAPA: graph abstraction reconciles clustering with trajectory inference through a topology preserving map of single cells | Comparative transcriptomics between species attributes reactogenicity pathways induced by the capsular group B meningococcal vaccine, 4CMenB, to the membrane-bound endotoxin of its outer membrane vesicle component
